# collagen type XVIII trimer (GO:0030938)

Organism: Rattus norvegicus
Source: miEAA, GO Annotations indirect mature

microRNAs (1):
- rno-miR-29b-3p
